HOXD13 (homeobox D13)
Homo sapiens, ChIP-Atlas target genes

Method: ChIP-seq peaks within 5 kb of the transcription start site, averaged over public experiments; at most 1,000 genes are listed

Genes ranked by mean peak score (11):
MAMDC2, EMILIN2, RGPD2, RGPD1, ISG15, AGRN, OR2T1, AMY2A, MTRNR2L8, MTRNR2L9, WNT5A
